Gene list: b-lymphocyte
Species: Homo sapiens
Database: Harmonizome dataset TISSUES Text-mining Tissue Protein Expression Evidence Scores
Description: Any of the lymphocytes that have antibody molecules on the surface and comprise the antibody-secreting plasma cells when mature. (BRENDA Tissue and Enzyme Source Ontology, BTO_0000776)
Set type: tissue
Association: protein-tissue associations from automated text-mining of biomedical literature
Measurement: association by text-mining

Genes (2738):
CD19, CD4, CD5, CD79A, CD40, BCL6, TNFSF13B, BCR, CD40LG, CD22, AICDA, PAX5, CD38, BTK, CD27, IL2, CD79B, IL4, SYK, PAX2, CXCR5, PTPRC, LYN, CXCL13, INS,
CD86, IGHV5-51, IGH, TLR9, CCND1, RAG2, IRF4, IGHV3-9, NCAM1, RAG1, TNFRSF13C, CD72, FCGR2B, CD80, PDLIM7, TNF, IGHV4-39, B3GAT1, CD69, FCER2, THY1, CD34, TP53, IGLV7-43, EBF1,
BLNK, IL6, BCL2, IL2RA, IL7, POU2AF1, MALT1, CD68, CR2, TCF3, HLA-B, SH2D1A, BCL2L1, IFNA1, ICAM1, HLA-DRB1, IL10, FUT4, CD37, CD70, REL, IL5, BAX, HLA-A, CD276,
CXCL9, CD7, PRDM1, LYZ, CD52, CD24, FOXP3, ITGAM, BCL10, MYC, PREB, TLR7, GCG, TCL1A, SRC, BCL3, TFRC, PLCG2, CTLA4, CD44, CD33, CD81, HLA-C, CD1D, TNFRSF13B,
B2M, CSF2, TGFB1, IL21, STAT6, ITGAL, AKT1, CXCL12, DNTT, CR1, PHYH, FASLG, TLR4, IGHV4-34, BCL2L11, CCR7, TRAC, XBP1, CD180, CCND2, STAT3, MYD88, CD74, VAV1, IL7R,
LCK, CIITA, CASP3, ALK, SLC35B2, IGHV3-30, CD9, LTA, ITGA4, TRAF3, PRF1, CDR2, SELL, CCL21, AKAP17A, BLK, IL1B, MS4A1, JAK3, ATM, CD58, OAT, SPIB, BIRC3, PTPN11,
BACH2, ERVW-1, FCRL4, MOG, CARD11, SIGLEC10, FOXP1, TNFRSF1A, TRIAP1, ALB, NELFCD, UNG, RFXANK, FYN, RBPJ, HLA-DMA, TIA1, JUN, GZMB, FLT3, VCAM1, TG, JAK2, GPR15, RELB,
KRTAP1-3, ANXA5, TLR2, KRTAP1-1, CCL19, ADA, MBP, NFKBIA, PTPN12, CDKN2A, SPI1, PTPRD, SST, ACP3, PNP, CDR1, CASP8, TBX21, NOTCH1, STAT1, SLAMF1, DAPP1, CCND3, IL1A, MADCAM1,
IL2RG, SDC1, TRAF1, GRB2, PTPN3, CXCR3, BCL11A, CD48, CCR6, HRAS, ABL1, IL3, CD2, CHL1, LTBR, CCR5, CTSC, IGHV1-69, VIL1, AFF2, IKZF1, IVL, BMI1, MTOR, SERPINA9,
CD83, CD8B, TNFSF8, TNFAIP3, CDA, RELA, ETV6, IGKV1D-42, GCSAM, BANK1, HLA-E, TNFRSF1B, ITGAE, PIK3CD, PRKDC, NFAT5, TNFSF10, PLEK, SEMA4D, NT5E, IGHV1-2, CBL, FCGR1A, ICOSLG, DCLRE1C,
ALPL, TRIM21, PARP1, ALPG, IL13, ALPP, SLC3A2, JCHAIN, ITGAX, C3, XIAP, ETS1, PRTN3, CD1C, NOTCH2, RUNX1, CCL3, POU2F2, CASP9, CDK4, CXCL10, NOTCH2NLA, LILRA6, CDKN1B, TSLP,
S100A9, CRNN, JAK1, TNFRSF17, MAPK8, BIRC5, SOX11, IRF5, NFKB2, BATF, SLURP1, CD55, CD59, TRAF5, SWAP70, FCRL1, F8, INPP5D, TLR3, MDM2, ARID3A, FCRL5, PPY, FCRL3, LCP2,
GPR183, TRAF6, PLCG1, FOS, CD84, GATA3, MPO, CLPS, IFNB1, EZH2, CD6, FCGR2A, TNFRSF8, FADD, FN1, TNFSF13, CXCR4, IGHJ6, LMO2, ID2, CRP, FGR, PTPN6, RB1, MYB,
DSG3, TARP, CCL20, CDK6, IGHV3-21, CREB1, IL6R, ITK, CARS1, VPREB1, H2AC20, TNFSF4, H2AC18, H2AC19, CD8A, MIR17, DOCK8, NPB, IL15, CD46, FCRLA, RO60, ICOS, HYLS1, HBA1,
HSPD1, HBA2, BTLA, KRAS, S1PR1, CRLF2, PTPN22, TSPO, CADM1, IL4R, DLEU2L, ITGA5, PCNA, XRCC4, PIGA, PPBP, XRCC6, HLA-DRB4, TPO, CCL2, LAT2, KITLG, IFNG, WAS, YY1,
NFKB1, ID3, TNFSF9, NANP, CDK2, LTB, MBTPS1, HDAC9, HLA-DRB5, IL17A, CCL13, BTG1, PIM2, CAMLG, FAS, LAT, NUP153, TF, LY9, MYBL1, MAG, CD53, LIG4, MUC1, IAPP,
FCMR, IGLL1, LAIR1, CD200, TYK2, BIK, PTEN, ITGB2, MCL1, PDCD1, SMUG1, PLEKHA2, RGS1, DLL1, H3-7, GTF2I, GYPC, HLA-DPB1, TSHR, CCL22, H3-3B, H3-3A, HLA-DOA, TLR1, GCK,
IGHD3-10, CDKN1A, RASGRP1, IBTK, MSH2, CCL17, CYCS, GSTA2, IGHE, IGHV4-59, IFNA2, TNFRSF18, IFITM1, CCL5, GSTA3, IRF1, MCF2, GSTA4, TNFSF12, SLC6A7, LPO, GLB1, GSTA1, ZHX2, IRF7,
IL18, NFATC1, DAP, LAMP1, CD247, TLR8, POLH, FOXO1, CD244, IFNAR2, RFX1, KLRB1, CARD17P, EGR1, ZNF521, SPN, CCL4, IGKV3-20, HSPA4, NBPF10, UNC93B1, CTCF, MKI67, NFIL3, IGF1,
MIF, AHR, MMP9, NGFR, CD28, ICAM3, ROR1, PNMA6A, PTPRJ, IGHJ3, BIRC2, MSC, HOXC4, ASRGL1, BCL2A1, PBX1, DECR1, CABIN1, IGKV3-15, CD163, MIB1, CSN1S1, NFKBIB, ERBB2, CXCL8,
BMF, IL9, TXN, AIFM1, LAG3, STAT5A, FTH1, POLM, TOB1, IGLJ2, CD1B, KLHL27, POU2F1, CD93, PDC, PPARGC1B, HCLS1, KLRK1, EDA, H2BC7, H2BC4, NPM1, HCK, EFNA5, TRADD,
IGKC, CTSS, SNRNP70, BTG3, EVPL, CCR3, DOK3, MAP4K1, CSF1R, SPPL2A, FTL, PIGR, IL12B, TXK, TRAF2, HSP90AA1, C1GALT1C1, CD209, RAC1, LGALS1, LATS1, CLEC4C, STAP2, TLR5, TCF12,
MAF, LSP1, EFHD2, GPR162, IRF2, ALYREF, PRKN, PIDD1, SOD2, CD1E, BCL11B, TLR10, SLAMF7, GAD2, RASGRP3, LEF1, MIR223, PIGB, TNFSF11, TNFRSF11B, RAC3, NR3C1, TCHH, VEGFA, IRAK4,
IGKV1-39, BAK1, VPREB3, SH3BP2, AQP4, LY75, ICAM2, LTF, IGLJ3, IDO1, IFNGR1, LGALS7, IRF8, PTGS2, PDCL, PRSS3, MAGT1, NDUFA5, CSF3, FCRL2, PPARG, GPR176, STAT5B, MECOM, GPI,
BID, SH2B3, CCL25, DSG1, CCR2, HSPG2, SOS1, H2AX, H2BC26, H2BC18, H2BC9, C5AR1, ESR1, H2BC5, ITGA2B, EP300, FURIN, CLCF1, DCK, H2BC1, SELE, GJB6, P2RY8, APAF1, IL1RN,
PDCD1LG2, MAPK3, ATMIN, REV1, FCGR3A, BCL7A, INSR, POLQ, TNFRSF14, IL21R, SLK, POMC, GAB2, SOCS1, DNAH8, MRC1, HSP90B1, DPP4, CD5L, ZP3, ITPR1, HLF, CKAP2, PARP14, VAV2,
IRF3, PICALM, SOCS3, BTG2, NGF, AGO2, ITPR3, GFI1, LARS1, ALKBH1, HLA-G, ATR, RAD51, SCARB2, KLF10, CD36, CCR1, DLEU1, BCL9, CD63, HNRNPLL, SNRPA, CD3E, HDAC1, EGFR,
CFH, SNRPD1, IKBKB, MBD4, RNF31, SCARB1, CXCL11, KMT2B, IKZF3, LRPAP1, NT5C, KMT2A, ERN1, MDC1, CTSB, BMX, USP36, PRL, RIGI, FSCN1, STAT4, KLRD1, GIP, DNMT3B, TMPO,
SEMA4A, ELL2, FER, NRAS, DIABLO, HAVCR1, PRNP, CCL18, IGHV3-13, ZCCHC7, SKP2, PARP9, PI3, APOH, PAG1, FLT1, BCL2L2, MERTK, CDK9, ERAP2, SSB, CD320, MNDA, INPP5A, RFX5,
SLC22A16, FCAMR, HBE1, TICAM2, ITGB3, BCOR, NKX2-3, ST6GAL1, TERT, DAXX, HLA-DQB3, LY96, ABCB1, CXCL1, AFF1, ITGA2, CSK, STAT2, KLRC1, IGLJ6, IMPDH1, HOXA9, IGHJ4, ACKR1, JUND,
EIF2AK3, ACTG1, BECN1, IGHG1, LGALS3, TAL1, HLA-DQB1, CORO1A, DOCK2, CD3G, RP9, MYO1G, CRKL, XPO1, FGFR1, GIMAP4, MCM3, IL16, FCGRT, NFATC2, AIRE, IRAK1, GADD45A, EXO1, CD274,
ATP6V0A2, CDC42, CFLAR, MRE11, SPRYD7, SUPT5H, BCAP31, NFKBIE, FGFR3, ABO, ENO2, BST2, GAPDH, PRKD1, SOX4, CLLU1, ACTB, WARS1, TBL1XR1, APOBEC3G, DOCK5, PPP2R3C, ZBTB16, FSCN3, CASP2,
MIR21, SLC2A2, WDR11, VWF, HPR, TOP1, NPS, ANK1, MSN, SIRPA, DOCK10, TAC1, VAV3, HP, STK16, RAF1, MLLT1, PTPA, VIP, HOXD9, IL10RA, CDKN2C, FSCN2, PGK1, APOE,
ABHD2, GIMAP5, MAPRE2, RGS13, CALM1, THPO, VDAC1, LEP, P2RX7, MRO, SELP, HLA-DOB, CDKN2B, DLK1, NDUFB9, ZDHHC23, HLA-DQA1, COLQ, NOS2, TEC, CAT, IL12RB2, SLC41A2, ARHGAP32, ADRB2,
GUSB, VDR, OSTC, LIG3, ACKR5, HPRT1, CHD4, KRT84, CTSG, DNMT1, CXCL16, MAP3K14, CISH, CARTPT, JAG2, CD99, BST1, CEBPG, DDIT3, TGFB2, TLR6, CEACAM8, HDAC2, CLTC, RHD,
HECA, IKBKG, RPL22, MTA3, TYROBP, BDNF, LAPTM5, PHB1, BAD, MAPK9, NUB1, PDE4A, FLNC, ARID3C, CHGA, SIGIRR, NBPF8, TERF1, LRRC23, EBF3, DMBT1, BCAP29, ITPKB, RIPK1, ZNF423,
CRBN, IL4I1, FAIM, LRRC8A, SMARCA2, NBN, NOG, SIGLEC14, FGF19, ARID5B, COL17A1, TLX1, MUM1, NCR1, IGHV3-74, SELENBP1, FXYD5, ADAM29, MLH1, MMP2, ELANE, HLA-F, HCG4P11, FCRLB, AFP,
SP6, ASCC3, TNFRSF6B, CDSN, SATB1, FCER1G, MAPK14, ISG15, CCL11, CLEC4A, PGM1, GATA2, TNFRSF9, GZMA, CDK1, SUPT6H, IGHV3-7, IGHV3-11, HDAC3, PDCD2, CALM3, LPAL2, CXCR6, CALM2, SELPLG,
CD82, RETREG1, RASA1, CNST, CACNB4, MXD4, CTNNBL1, EZR, SPTA1, PTS, MICA, JAG1, MYBL2, LY6E, DOCK11, EGR2, LAIR2, RCC1, CARD9, CALR, OCA2, PSMA7, IL11, DHODH, PRIM1,
CCNB1, TRPM7, PMAIP1, GRAP, CD300A, TNFRSF21, ADAMTS13, SAG, SLA, RBMS1, ZFP36L1, PTK2B, SKAP1, SMPDL3B, DDX6, HLA-DMB, STIM1, FBLL1, SAMSN1, RPS6KB1, RNASEH2A, GAB1, IL25, BCL2L10, PROM1,
PTHLH, MRAP, CYP1A1, WT1, HVCN1, GNG8, POLL, REV3L, PTH, HMGB1, DAPK1, FGF2, PMS2, IGLC1, SPP1, ID1, IL22, MIR19A, H2BC6, H2BC10, GALNT2, GC, MS4A3, CD3D, CCL8,
SLAMF8, MARS1, TRAF4, FSTL3, SP100, PADI4, TRPC3, SPIC, EVI2B, H2BC8, BRD2, CNOT7, KLF4, CALCA, STK17B, SAA1, GPX1, PIGT, C1R, UBD, TIMP1, DCT, DEF8, CD14, LDLR,
UBE2K, MLANA, CEACAM1, TYRO3, IFNA17, CYBA, MNX1, DNASE1, TBP, DOK1, CCNG2, TAT, SPEN, RUNX3, FES, MGAM, HK1, IPO4, SHKBP1, CMBL, EFNA4, EPOR, CYLD, H4C3, H4C2,
H4C1, H4C6, H4C5, H4C4, H4C12, H4C11, H4C9, H4C8, H4C15, H4C14, CREBBP, HRK, C1GALT1, H4C13, CCL7, H4C16, IRAG2, KLF2, FMOD, MB, IGBP1, CX3CL1, MSH6, NPTN, MIR146A,
IGIP, HELB, TCF4, CFI, TNFRSF12A, RFTN1, IGHV1-18, CNR1, RDX, ITGA6, MCM8, PLXNB1, SLAMF6, INSM2, FAM167A, MX1, BCO1, AIM2, ZEB1, PPL, CLDN24, ETS2, NAAA, RMDN2, LGALS4,
C3AR1, DCXR, CCDC112, BCL6B, RAPGEF1, ADAM10, SEBOX, ITGB7, RAD50, UBE2N, FCRL6, NPRL3, PIK3R1, NCF1C, CFAP90, PTPRK, P4HB, GNAI2, E2F4, IRF6, CRK, CYP1B1, TAF8, NUCLEOLIN, IRS2,
NDUFAB1, NRP1, IGHJ5, IGHJ1, IGHV3-43, IGHV3-15, TMEM39B, LRRIQ4, IGLJ7, IGLJ5, RTL6, IGHV3-64, NEDD9, A1BG, XCL1, IFNA21, IRX2, HMMR, PDPN, MAML1, EMC10, GON4L, CASP7, ACE, DNM2,
LYVE1, EPCAM, EBI3, CD47, PCDHA2, ZBTB20, CXCL2, PRC1, NR0B2, RING1, TIMD4, ADAMDEC1, RAC2, C1QBP, SH3BP5, CH25H, SP110, MAPK1, IGHV4-31, NXPE2, ESAM, RFC1, NFAM1, EPO, LAMP2,
NCF1, TNFRSF25, CXCR2, DICER1, TPI1, CDH1, PRAME, BLACE, TRIM37, KLRA1P, KCNRG, DDX47, PMEL, CASP6, TAC4, TET2, GAST, PLP1, IL27RA, LILRA4, PUDP, B4GALT1, PF4, TYMS, MAGEC1,
TGFBR2, PDE3B, LONP1, NOD2, ARHGAP24, LYL1, DEK, IGKV3-11, NEU2, SMAD3, MSH5, GNA13, HMOX1, CX3CR1, ZKSCAN7, CHRNA4, HDAC7, PTPN2, ITGA3, SEPTIN10, KCNN4, MACROH2A1, MDM4, HSPA8, FCER1A,
RBL2, EBF2, IL2RB, TREML2, GPX4, NUP214, SRRM1, RASSF6, RCSD1, ANKRD34B, WDFY4, F3, TDG, CANX, TCL1B, ATG5, RORC, CSF3R, CLEC2D, ZAP70, AUTS2, NIBAN3, PDGFRA, NHEJ1, GP2,
GBA1, ALOX5, GPX5, ENTPD2, DPT, NABP2, SERPINH1, CTSL, NUP98, SMAD7, HSD17B10, NEDD4, CHEK1, CD160, SGPL1, RHCE, H2AC14, H2AC7, H2AC12, SPA17, IGKV2-30, GOLGA1, DUSP5, H2AJ, LAMP3,
IGHG2, OTUD6B, PIGG, MACROH2A2, ENDOG, CEACAM16, CNR2, SIAE, ABCC8, GADD45B, POT1, H2AC17, PFN2, HLA-DQA2, BBC3, H2AB1, CTSA, H2AZ2, AKNA, H2AB2, TPT1, LILRP1, FGF1, IL33R, LDHC,
H2AC11, MCOLN2, CD1A, COLEC10, PRKCH, MPL, ASXL1, DLX2, PTPRCAP, CARD14, FBXO10, MGAT5, H2AC8, H2AC4, HOXB4, HAX1, ADGRE5, HMGA2, RPS3A, ANXA2, CSTF2, MAP3K20, ADK, TLE4, ODC1,
PDE7A, ANXA6, IGHV6-1, NUGGC, ATP11C, SIL1, SERPINB1, MAP4, AR, FUT7, CCR8, APP, IGLV3-9, ATF6, MS4A2, FOXP2, IFI16, SMARCA4, BRD4, RYR1, DGUOK, OAF, CIB1, LITAF, GYPA,
ATF5, PEBP1, RPS4Y1, ABCB4, APRT, CILK1, PGM3, CD207, HDC, MATK, MIDEAS, UBE2S, CLEC12A, SDC2, GSTP1, GFI1B, PRDM2, PLK2, BAG1, SHMT1, RASGRP4, HMGB3, ITGB1, TNIP1, ASB13,
RFC2, CCNT1, APLF, CBFA2T3, PCGF2, ID4, CFP, TNFSF18, RGMA, TMBIM4, CHRNA10, GFAP, AATF, TNFRSF10B, CLEC16A, NR4A1, GIMAP8, TAPBP, SMAD1, IL33, G6PC2, CFB, LOXL1, PRKD3, OGFOD1,
PDE4B, GALK2, STIM2, DHDH, NOL4L, C5, DLL4, IL12RB1, TSPAN1, RAP1A, TMEM11, MIR185, RNASE3, IL1R1, CTSE, RARA, MIR93, CD226, KIR2DL1, GOT2, FDCSP, GALNT11, NBEA, DCANP1, SKP1,
DEF6, IGHV1-3, EXOSC1, N4BP2, PGR, TIRAP, G6PD, SQSTM1, COMMD6, GOT1, CLEC7A, ZBP1, MEF2C, LYSMD1, SERPING1, PRMT2, PDGFB, TFE3, BTN3A3, REXO1, FNIP1, SIRT1, BTN2A2, SP1, ITFG2,
SEL1L3, APOBEC4, GRAP2, DDX60L, IGKV1D-13, CCR4, ZP2, SRSF1, RANGAP1, LILRB1, CTSD, GHR, KLHL6, FAM20C, PDCD4, AOAH, PDGFRB, CAV1, CXXC5, LIG1, MTURN, RUNX1T1, HSH2D, MAFB, HLA-DPA1,
FOXM1, MYEF2, TICAM1, HDAC11, BCAS3, SERPINB9, HNRNPA2B1, STT3A, ALCAM, CDC42BPB, MAPK10, GSTT4, AURKB, IGF1R, MAP4K2, GSTT1, ADSL, IGSF6, FOXG1, MGMT, FZD9, IRAK3, TANK, SIN3A, PRKAR1A,
TMEM9B, INO80D, WNT16, PIK3R2, HBEGF, RPL34, RAD18, DHFR, ANPEP, EIF4EBP1, TGM4, IRS1, SRF, HOXA10, CDK7, PTAFR, AOC3, RARS1, LDHD, SOCS2, JUNB, LUZP2, NOD1, PTPN1, HIF1A,
RBM26, ARHGAP20, USHBP1, CIAPIN1, INA, BANF1, FANCD2, CSF2RA, DIS3, DEPTOR, CENPH, FUT8, GPR135, DNAJB4, NOP2, KMT5B, BUB1B, CNTN5, MST1R, CENPC, ADAM33, ZW10, WSB2, TRAPPC11, MRPL55,
ANKHD1, DEFB105B, CENPU, ANLN, AGO1, ZNF287, NFYB, HIRA, RGS16, MXD1, NFYA, NCCRP1, INCENP, PIGO, IKBIP, EPRS1, YEATS4, MCC, PIMREG, USP34, RIDA, TM9SF2, TUBBP5, TM9SF4, KREMEN1,
CENPT, DIS3L, TUBGCP2, HAUS6, IDE, TUBBP1, COL21A1, TXNIP, DAZAP2, INTS12, TAF13, BUD23, MIX23, RPL9, PCIF1, NUP37, SIVA1, OXSR1, KDM4B, TACR1, TAF1L, TNK1, CCNC, RAB1A, CTRL,
TM9SF1, RFK, SSX4, SSX4B, BRWD3, XRCC2, SSU72, NAMPT, COX5A, MYEOV, NSD2, DDX18, CERT1, KIF11, KLHL12, ZFYVE16, KHDRBS1, RAD21, UTP3, HSPA6, DTL, UBA6, CNOT4, COL4A2, MAN2B2,
AFTPH, SRSF3, MAP7, UBE3C, HOXB8, XRCC3, CMTM5, SLC22A6, MUS81, NUP54, TIMELESS, GLMP, DCTN1, SNAPC1, POFUT2, IPO7, EIF4E1B, ARL8A, CAMSAP3, TAF1, DKK1, PTPMT1, IRAG1, XAF1, C1orf35,
WDR48, RECQL4, VPS35, BRIP1, PKNOX1, TRAF3IP2, PRKCB, POGLUT1, DCLK2, MAEA, ZWILCH, CAMSAP1, GTF3C1, G3BP1, SLC22A9, TAF11, SLC22A11, DGCR2, YAP1, HS2ST1, ATG9A, GPRC5D, ABCG2, GNGT1, MKNK2,
NSMCE2, ZFP36, IGHA1, CLK3, C1QTNF1, TLE2, IL6ST, GPR148, TSR2, CDC25C, CETN2, TAB2, SKA1, CETN3, HSPA1L, SPTB, IL1RAP, AP1M2, INTS1, SLC41A1, OSM, PGLYRP1, MAGEA3, PLK4, ZG16B,
SNX3, FANCM, DROSHA, MAP6D1, TRDMT1, SMPD2, AP2M1, MAP1LC3B, MAP4K5, DNAH14, DNAH12, L1CAM, MCM5, DMAP1, QPCT, PCDHGA12, DGCR8, FIZ1, INSIG2, KIF5B, CMTM7, IL34, NUP155, KNL1, RHEB,
FRMD3, DNASE1L3, NEIL1, EED, BTC, TAF12, PHC1, DZIP1, BEST1, TOPBP1, SMC6, UBA2, ACTR3B, TSC22D1, UBE2T, DNAH5, GALNT1, SMC5, ERF, KLRC3, CDK12, PDIA6, UBE2D3, PSMA5, INSIG1,
CDC25A, GOLIM4, DFFA, SCIN, ULBP2, ECHS1, FANCI, AFG2A, TRAPPC10, CCS, TOP3A, CES2, DSCAM, CD164, CSGALNACT2, COX17, KIF22, RPS3, IL9R, DNAH9, IL17RD, DSTN, KDM4A, CKAP5, FANCC,
SUMO3, GCAT, IGF2, ZFYVE1, MARK4, SLC1A7, USP8, RPL8, PPARGC1A, KPTN, CKS1B, WDR76, RSU1, CKLF, TMEM132D, MAP3K1, EYA3, DYNC1H1, B4GALT7, MYH10, IGLV2-14, GBP1, MBNL1, WRN, AZIN1,
CERS5, GLCE, SSBP1, SLC4A3, COL5A1, CENPE, LORICRIN, EIF4E, TNFRSF10A, CDH17, RPS9, MME, HOXB5, SELENOK, PRP4K, SULF2, PTMS, SPHK1, CDK19, PBX2, TLK1, GH2, LYPD3, SCO1, EIF2B1,
CPLX2, CERS6, MBNL2, CDC45, PARP2, P2RX3, EML4, IFNAR1, STK4, CERS1, HDAC8, STX5, IL17RA, IL17RC, PRPF6, TOGARAM1, OGT, YKT6, EIF3A, B4GALT6, IL17RB, TSC2, NDUFC2, TGM6, SPOP,
DNMT3A, COBL, KIF4A, TXNRD1, BRD3, IL19, NDC80, SNX1, IKBKE, SAV1, HIVEP3, IGLC7, PSME3, HDAC6, CEACAM6, CCNK, NUP88, HEXD, DNAJA1, SCYL1, FLG, ATP9A, KLF6, HOXB7, GABARAP,
ENPP1, FDFT1, RNF34, KLRC2, TACR2, MLF1, TCERG1, CUX1, POFUT1, PLK1, ASPH, SUV39H1, LARP1B, EXOSC8, NXF1, DENR, TTI1, RAB25, RRAD, TELO2, PBX3, LEO1, CHMP5, CDC40, TNFRSF10C,
CDK13, IQGAP1, TOM1, GRIN3B, PRG1, KRT40, IER3, PSMB10, PPT2, FDPS, TMA7, MBOAT2, SETD7, CAND2, MCM2, UBE2I, CCRL2, MIRLET7B, RANBP3, NLE1, BEST2, GLRX2, STK39, PANK1, MTF1,
WEE1, GABARAPL1, MTO1, DNAJC14, PDCD5, PSMB5, TEF, RAB40AL, BUB3, CEBPE, EMB, TNFAIP8, ACTR6, LDLRAD4, SP3, DLC1, PTK7, FBXO9, GALNT12, HCFC1, SSX1, RRAS, UIMC1, MYO10, SRI,
HNRNPA1, NINJ1, PRKCI, RECQL5, TAP2, IGHV3-53, LYPLA1, MYL12A, DEAF1, HSPH1, ATRX, MARK2, PPP1CA, TINF2, PCF11, TLE1, LTK, NAA25, SPIDR, SFRP1, SEPTIN5, RPL41, HSPA9, EYA2, CETN1,
TMPRSS15, RECQL, SUMO2, GH1, PNMA2, IFNL2, DCP1A, DCLRE1A, EEF1A1P6, PBXIP1, ATL2, NUMB, AQP3, DDX46, USP2, TDP1, BBS1, MEIS1, SLC22A8, ANXA2R, DDX51, PLS1, PIWIL1, ATOX1, ADAMTS2,
TRIM24, SYVN1, CRB1, CDC27, CPD, NUF2, CTRC, USP1, CNTLN, BACE1, PYM1, MRC2, TMPRSS4, IGHV3-48, SPTLC2, AHI1, BTBD2, CERS2, PRPF18, CDC42BPG, DUOXA2, KATNA1, RASSF1, FSTL1, HSP90AB1,
MCM7, MARCHF9, SEL1L, TXN2, RPL31, FEN1, NTN4, CHRD, SPON1, EXOSC9, MMEL1, GK5, PTRH2, CDK8, MKNK1, DYRK1A, TUB, MGAT3, CDC7, KIR2DL3, PRMT1, USP25, MAN2B1, UBE2D2, ELN,
ECM2, IL17C, TNK2, FZD8, PFDN1, GPX7, TBX20, SCAP, RALGDS, PTCH1, POLR2A, EIF2B5, TAF10, ACTR1A, VSTM1, PINK1, RBFOX1, SPG7, VWA5A, CAMKV, MCPH1, NAPA, TPCN1, CHIC2, EXOSC5,
TCP11, STX1B, TNIP2, NXPE4, TBL3, ZNF385B, IL5RA, RNASE1, PIRT, PABPC1, NKAP, RPL30, MYL10, ZNF79, IGLL5, TOP2B, PLG, EEF1A1, TRGV3, MARCHF8, SKIC2, SEM1, LOX, RFXAP, CCNF,
CDC37, TTR, PRLR, RCBTB2, ZBTB1, HIPK1, ABI3BP, SLC35B4, HSFX2, HSFX1, FASTKD4, PIK3IP1, BLID, PMPCB, DHH, PCLAF, KLK15, ATF7, PITPNC1, TOMM22, GLS, NEXN, REXO1L1P, TEX14, HS3ST2,
RANGRF, RBM23, PRPF19, ABL2, IL17RE, STX4, TFPT, FRZB, PSMC1, MS4A4A, PLAU, ATP8B4, TFDP3, SULF1, PIK3C3, B4GALNT1, GOLM1, BDKRB1, FXYD6, STAP1, RPL10, PCGF1, DYNC1I2, ECH1, EEF1B2,
ESCO2, CBS, LTB4R, BOP1, EEF2, AURKA, EIF4A3, TDRD7, GLS2, CREBL2, GMPS, C8G, ERCC4, CPQ, PNMA1, UBE2G1, CMC4, RPL38, FGF5, TGIF2, SORL1, SYDE1, TPM1, PUM3, RPS11,
BDKRB2, LGTN, KLF3, RGL1, ACVR1, BCL2L14, CLTCL1, PDCL3, IFNA8, IGSF3, GIMAP2, HSPA5, RYBP, CYP2C19, SF1, ENAM, PNO1, BRCA1, SUPT4H1, GPR37, CSGALNACT1, CHMP2A, RDM1, PODXL, TAAR8,
CEACAM3, MOGS, RPL3, ISG20, FCGR2C, CD248, ITPRIP, ZC3H12D, ENPEP, MS4A6A, OSGEP, ARF4, FBXO7, SMR3B, SP8, TACSTD2, ACVR2A, EPS15, SAA2, TEX11, PRPF3, IL15RA, SLFN11, WNT10A, ETV7,
MST1, KRT6A, TPM3, GPD1, CCL28, TP63, ATRIP, ADH4, ZNF43, AK7, PIN1, TRIM13, FABP6, TIGAR, UBE2G2, OAZ2, CFL1, SNRPE, ENDOU, TGM2, IGHA2, CCL16, LMAN1, TMEM176A, CACNA1B,
DENND1B, IL17F, ELL, ANXA8, CRTAM, EVI5, BCL7C, C4B, CCPG1, UFC1, NUDC, DHX36, EIF5, ITGAD, MS4A8, TIPARP, PLA2G2F, DYNLT1, CLEC4G, KLK3, LIFR, PARD3B, TOX3, PLPP4, AMFR,
ROCK1P1, ERCC3, NONO, UBP1, ARF1, TXNDC12, PBX4, ELAVL3, FAT1, ACO1, VPS11, ELP2, SERPINB8, GRHPR, PPIC, SRGN, CHST11, FPGS, GPC3, CREB3L2, PTPRA, RAD52, SMARCC1, ADH1B, HSF4,
HOXD4, MARK3, TRAP1, UBA1, KNTC1, ME3, ELMO1, IGLC3, EXOC3, PKNOX2, PTPN18, SCGB3A2, IVNS1ABP, C4A, RHOD, C20orf144, SH3GL1, TPPP, MYG1, PIAS3, EPHB4, CEP135, FKBP1A, NME1, CSAG3,
CSAG2, RPL32, OXR1, GULP1, ITCH, PLA2G2A, TTL, KAT7, GPR55, USP7, LPL, ADGRG6, SFRP2, RPL23A, LAMC1, RHO, MUC4, SUMF1, ADCYAP1R1, SECTM1, KIR2DS4, MIR25, IL18RAP, IL11RA, IGLV1-50,
SUMF2, RPL29, ROCK1, LUZP6, CSNK2A1, ENG, ATP10A, CST7, SRPX2, FKBP5, PSMD10, E2F1, A4GALT, ZNF224, SCGB1D1, FANCG, NSD3, TMEM176B, FBXL5, NAPRT, PRDX6, SNRPA1, LSM1, LSM2, HMGA1,
COG1, SLC1A5, DCAF1, ENPP2, COPS3, SPACA3, RNF168, CKB, RAET1E, SSR1, NELFB, WNT3A, THRA, RIMS1, C11orf40, CNTN2, HNRNPF, COL4A3, CNN1, KAT2B, SORBS2, ASNS, CCNE2, APCS, AGPAT2,
MICB, OR4N4, ZKSCAN3, PHB2, RAB5C, NUMA1, SORT1, MEGF9, HOXA6, RPSA, XPO5, SNHG12, MED10, AKAP5, TMEM51, DPP6, BAG2, TPX2, AXIN1, MDK, PPP1R12A, PPP1R14A, SDC4, ZNF266, WWOX,
CLIC2, SCO2, LY86, MCRIP2, TMEM53, PNPO, FOXO4, SBF1, ATXN2, HTRA2, CABLES1, TFAP4, GPC2, MYCN, LACTB, SSBP2, PSMD4, PERP, NSG2, SRPRA, ATP7A, ANKH, ORAI1, HAPLN1, NISCH,
CBX5, CCDC110, FKBP11, FZD6, BTBD3, SERPINB6, GRM8, PPP1R15A, PXN, NUAK1, DPP10, TNP1, STX3, PDCD10, CNN2, DLAT, DDN, DEFB4A, GATA6, SRRM2, IFNL1, FKBP4, ONECUT1, ASPM, PSMA6,
YBX1, DAZAP1, TREML1, CUL4A, PFN4, MET, DDB1, EFNB2, PRKRA, STK38, ASF1B, ACAA2, TAMALIN, IFNLR1, CLOCK, ZMYM2, APLP1, NUCKS1, TNKS, ILF3, CTCFL, CTBP1, ULBP3, WLS, LIN28B,
IL22RA1, DACH2, SLC25A18, ETF1, TOLLIP, SENP3, HAS2, KSR1, CREG1, CHI3L1, KRT7, PSMC6, RHOA, PTPRF, GRIA4, TSKU, KDM1A, WDHD1, CDKN2D, MMP13, PDZD2, GLIS2, DDX43, MLC1, BRCA2,
MDGA1, ACE2, LALBA, GSK3B, SCRT1, RPLP1, COL14A1, HNRNPU, RPL12, HOXA4, HOXC5, CCL4L2, TK1, HSD3B7, SLPI, PNN, CLTA, NF2, EHMT2, NTSR1, NRG3, CEBPD, RALB, NCS1, RPP21,
SULT1A3, HAS1, COA8, LYAR, CCL4L1, ARHGAP21, DNAJB9, SELENOS, ANK2, TNP2, KPNA3, SRPX, APBA1, VEGFC, SASH1, CES1, PDXK, PML, PLPP5, PACSIN2, RPS17, MRPL12, ULBP1, RGPD3, DEFB1,
GALC, ZNF629, SCGB2A2, ZNF763, ATF4, ZNF501, CUL3, CAPG, RAD54B, ZNF271P, ZNF569, BMP6, PPIA, PLAT, DTX1, CRIPT, TSPY3, LOXL2, TSPY10, CCNH, SMYD3, YES1, CALD1, DCAF6, TAB1,
LRP5, PFN1, WNT3, PTPN13, FZD2, ZNF44, AKAP8, FUT1, ATF3, HDLBP, LGMN, LMO7, UCK2, NOB1, NME1-NME2, NHERF1, NEIL3, MLLT3, URI1, CCNG1, TLE5, FCSK, FLOT2, EXT2, CDKN1C,
RBSN, HYAL1, HABP4, CWC15, HNRNPK, MSX1, LIM2, SPINK1, RASD1, NTNG1, ACP2, NCR2, NOTUM, PLCD1, CYB5R3, GADD45G, KLF9, XRCC1, SMPD1, SSX5, BMP2, PLEKHB1, AK6, ARHGEF28, GALK1,
GPC1, UCHL5, EIF2S1, ZNF436, RC3H1, CNTN6, OCM2, CLEC4M, DUSP16, CAPN1, PROK1, CXCR1, RBBP8, PINX1, SPAG8, SHC1, GLDC, OCM, STX1A, PCNT, SLC38A2, RTN4, NOP56, ORAI3, CDK5RAP2,
HOXC6, RNGTT, YARS1, PRDM9, THRB, KLF15, DUX4L4, DUX4L9, INPPL1, TLK2, OAZ1, EIF5A, AREG, TPM4, DNAJC5, DEPDC1, BUB1, MAD2L1P1, MFAP2, ADRA1D, SNORA29, NFKBIZ, RNH1, C19orf48P, RETN,
PRDX3, FCAR, HMGB2, KLF13, AAK1, GCNT1, SP140, COL18A1, HSF1, KRT20, SFTPA1, MRPL58, FFAR4
